# Akt3

Organism: Mus musculus
Source: miEAA, miRTarBase mature

microRNAs (9):
- mmu-miR-340-5p
- mmu-miR-362-5p
- mmu-miR-451a
- mmu-miR-9-5p
- mmu-miR-30e-5p
- mmu-miR-17-5p
- mmu-miR-223-3p
- mmu-miR-29c-3p
- mmu-miR-29b-3p
